Gene set: TG(20:1(11Z)/20:4(8Z,11Z,14Z,17Z)/18:3(9Z,12Z,15Z))
Species: Homo sapiens
Database: Harmonizome dataset HMDB Metabolites of Enzymes
Link: http://www.hmdb.ca/metabolites/HMDB50787
Set type: metabolite
Association: protein-metabolite associations by manual literature curation
Measurement: association by literature curation

Genes (34):
- P4HB (prolyl 4-hydroxylase subunit beta)
- CPT1A (carnitine palmitoyltransferase 1A)
- CETP (cholesteryl ester transfer protein)
- MOGAT1 (monoacylglycerol O-acyltransferase 1)
- MOGAT3 (monoacylglycerol O-acyltransferase 3)
- PNPLA4 (patatin like domain 4, phospholipase and triacylglycerol lipase)
- DGAT1 (diacylglycerol O-acyltransferase 1)
- APOE (apolipoprotein E)
- PNLIPRP2 (pancreatic lipase related protein 2 (gene/pseudogene))
- DGAT2 (diacylglycerol O-acyltransferase 2)
- APOA4 (apolipoprotein A4)
- MGLL (monoglyceride lipase)
- CEL (carboxyl ester lipase)
- CPT2 (carnitine palmitoyltransferase 2)
- APOC3 (apolipoprotein C3)
- LIPE (lipase E, hormone sensitive type)
- SLC27A1 (solute carrier family 27 member 1)
- PLB1 (phospholipase B1)
- APOB (apolipoprotein B)
- LIPA (lipase A, lysosomal acid type)
- CPT1B (carnitine palmitoyltransferase 1B)
- APOA1 (apolipoprotein A1)
- LIPG (lipase G, endothelial type)
- LPL (lipoprotein lipase)
- LIPC (lipase C, hepatic type)
- MTTP (microsomal triglyceride transfer protein)
- LIPF (lipase F, gastric type)
- CD36 (CD36 molecule (CD36 blood group))
- MOGAT2 (monoacylglycerol O-acyltransferase 2)
- CES1 (carboxylesterase 1)
- PNLIPRP1 (pancreatic lipase related protein 1)
- APOA5 (apolipoprotein A5)
- PNPLA3 (patatin like domain 3, 1-acylglycerol-3-phosphate O-acyltransferase)
- PNLIP (pancreatic lipase)
